Set: g-secretase mediated erbb4 signaling pathway
Species: Homo sapiens
Database: Harmonizome dataset Biocarta Pathways
Link: http://cgap.nci.nih.gov/Pathways/BioCarta/h_erbB4pathway
Set type: pathway
Association: protein-pathway associations from curated pathways
Measurement: association by literature curation

Genes (8):
PRKCA ERBB4 PSEN1 NRG2 PRKCB ADAM17 NRG4 NRG3
